GO term: L-amino acid transport
Species: Mus musculus
Database: Gene Ontology annotations
Description: The directed movement of L-enantiomer amino acids into, out of or within a cell, or between cells, by means of some agent such as a transporter or pore.
Identifier: GO:0015807
Parent terms: is a amino acid transport; is a carboxylic acid transport; is a nitrogen compound transport
Child terms with annotated genes: L-glutamine transport (8); L-alanine transport (11); L-cystine transport (6); L-leucine transport (12); proline transport (12); L-serine transport (6); tyrosine transport (4); L-cysteine transport (5); L-glutamate import (35); L-lysine transport (11); L-histidine transport (4); L-alpha-amino acid transmembrane transport (72)
Aspect: biological process
Evidence codes: IDA direct assay; IEA electronic annotation; ISO sequence orthology

Genes annotated directly (7):
- Nat3 (N-acetyltransferase 3): acts upstream of or within, IDA PMID:12537539
- Slc43a1 (solute carrier family 43, member 1): acts upstream of or within, IDA PMID:15659399
- Slc43a2 (solute carrier family 43, member 2): acts upstream of or within, IDA PMID:15659399
- Slc7a1 (solute carrier family 7 (cationic amino acid transporter, y+ system), member 1): involved in, IEA; ISO
- Slc7a2 (solute carrier family 7 (cationic amino acid transporter, y+ system), member 2): involved in, ISO
- Slc7a5 (solute carrier family 7 (cationic amino acid transporter, y+ system), member 5): acts upstream of or within, IDA PMID:15659399 | involved in, ISO; IEA
- Slc7a8 (solute carrier family 7 (cationic amino acid transporter, y+ system), member 8): acts upstream of or within, IDA PMID:15659399

Further genes annotated to more specific terms (86):
- Abcc8 (ATP-binding cassette, sub-family C member 8)
- Arl6ip5 (ADP-ribosylation factor-like 6 interacting protein 5)
- AU018091 (expressed sequence AU018091)
- Cln3 (CLN3 lysosomal/endosomal transmembrane protein, battenin)
- Cln8 (CLN8 transmembrane ER and ERGIC protein)
- Ctns (cystinosis, nephropathic)
- Epm2a (epilepsy, progressive myoclonic epilepsy, type 2 gene alpha)
- Gnat2 (G protein subunit alpha transducin 2)
- Grik1 (glutamate receptor, ionotropic, kainate 1)
- Grm1 (glutamate receptor, metabotropic 1)
- Kcnj10 (potassium inwardly-rectifying channel, subfamily J, member 10)
- Kcnj8 (potassium inwardly-rectifying channel, subfamily J, member 8)
- Llgl2 (LLGL2 scribble cell polarity complex component)
- Mfsd12 (major facilitator superfamily domain containing 12)
- Nf1 (neurofibromin 1)
- Nfe2l1 (nuclear factor, erythroid derived 2,-like 1)
- Ntsr1 (neurotensin receptor 1)
- Pak1 (p21 (RAC1) activated kinase 1)
- Psen1 (presenilin 1)
- Sfxn1 (sideroflexin 1)
- Sfxn3 (sideroflexin 3)
- Slc11a1 (solute carrier family 11 (proton-coupled divalent metal ion transporters), member 1)
- Slc13a3 (solute carrier family 13 (sodium-dependent dicarboxylate transporter), member 3)
- Slc15a4 (solute carrier family 15, member 4)
- Slc16a10 (solute carrier family 16 (monocarboxylic acid transporters), member 10)
- Slc17a6 (solute carrier family 17 (sodium-dependent inorganic phosphate cotransporter), member 6)
- Slc17a7 (solute carrier family 17 (sodium-dependent inorganic phosphate cotransporter), member 7)
- Slc17a8 (solute carrier family 17 (sodium-dependent inorganic phosphate cotransporter), member 8)
- Slc1a1 (solute carrier family 1 (neuronal/epithelial high affinity glutamate transporter, system Xag), member 1)
- Slc1a2 (solute carrier family 1 (glial high affinity glutamate transporter), member 2)
- Slc1a3 (solute carrier family 1 (glial high affinity glutamate transporter), member 3)
- Slc1a4 (solute carrier family 1 (glutamate/neutral amino acid transporter), member 4)
- Slc1a5 (solute carrier family 1 (neutral amino acid transporter), member 5)
- Slc1a6 (solute carrier family 1 (high affinity aspartate/glutamate transporter), member 6)
- Slc1a7 (solute carrier family 1 (glutamate transporter), member 7)
- Slc22a2 (solute carrier family 22 (organic cation transporter), member 2)
- Slc25a12 (solute carrier family 25 (mitochondrial carrier, Aralar), member 12)
- Slc25a13 (solute carrier family 25 (mitochondrial carrier, adenine nucleotide translocator), member 13)
- Slc25a15 (solute carrier family 25 (mitochondrial carrier ornithine transporter), member 15)
- Slc25a18 (solute carrier family 25 (mitochondrial carrier), member 18)
- Slc25a2 (solute carrier family 25 (mitochondrial carrier, ornithine transporter) member 2)
- Slc25a22 (solute carrier family 25 (mitochondrial carrier, glutamate), member 22)
- Slc25a29 (solute carrier family 25 (mitochondrial carrier, palmitoylcarnitine transporter), member 29)
- Slc25a45 (solute carrier family 25, member 45)
- Slc36a1 (solute carrier family 36 (proton/amino acid symporter), member 1)
- Slc36a2 (solute carrier family 36 (proton/amino acid symporter), member 2)
- Slc36a3 (solute carrier family 36 (proton/amino acid symporter), member 3)
- Slc36a4 (solute carrier family 36 (proton/amino acid symporter), member 4)
- Slc38a1 (solute carrier family 38, member 1)
- Slc38a10 (solute carrier family 38, member 10)
- Slc38a11 (solute carrier family 38, member 11)
- Slc38a2 (solute carrier family 38, member 2)
- Slc38a3 (solute carrier family 38, member 3)
- Slc38a4 (solute carrier family 38, member 4)
- Slc38a5 (solute carrier family 38, member 5)
- Slc38a6 (solute carrier family 38, member 6)
- Slc38a7 (solute carrier family 38, member 7)
- Slc38a8 (solute carrier family 38, member 8)
- Slc38a9 (solute carrier family 38, member 9)
- Slc3a1 (solute carrier family 3, member 1)
- Slc3a2 (solute carrier family 3 (activators of dibasic and neutral amino acid transport), member 2)
- Slc47a1 (solute carrier family 47, member 1)
- Slc47a2 (solute carrier family 47, member 2)
- Slc66a1 (solute carrier family 66 member 1)
- Slc6a14 (solute carrier family 6 (neurotransmitter transporter), member 14)
- Slc6a15 (solute carrier family 6 (neurotransmitter transporter), member 15)
- Slc6a17 (solute carrier family 6 (neurotransmitter transporter), member 17)
- Slc6a20a (solute carrier family 6 (neurotransmitter transporter), member 20A)
- Slc6a20b (solute carrier family 6 (neurotransmitter transporter), member 20B)
- Slc6a7 (solute carrier family 6 (neurotransmitter transporter, L-proline), member 7)
- Slc7a10 (solute carrier family 7 (cationic amino acid transporter, y+ system), member 10)
- Slc7a11 (solute carrier family 7 (cationic amino acid transporter, y+ system), member 11)
- Slc7a12 (solute carrier family 7 (cationic amino acid transporter, y+ system), member 12)
- Slc7a13 (solute carrier family 7, (cationic amino acid transporter, y+ system) member 13)
- Slc7a3 (solute carrier family 7 (cationic amino acid transporter, y+ system), member 3)
- Slc7a4 (solute carrier family 7 (cationic amino acid transporter, y+ system), member 4)
- Slc7a6 (solute carrier family 7 (cationic amino acid transporter, y+ system), member 6)
- Slc7a7 (solute carrier family 7 (cationic amino acid transporter, y+ system), member 7)
- Slc7a9 (solute carrier family 7 (cationic amino acid transporter, y+ system), member 9)
- Slco3a1 (solute carrier organic anion transporter family, member 3a1)
- Tmem44 (transmembrane protein 44)
- Ttyh1 (tweety family member 1)
- Ttyh2 (tweety family member 2)
- Ttyh3 (tweety family member 3)
- Ucp2 (uncoupling protein 2 (mitochondrial, proton carrier))
- Vps54 (VPS54 GARP complex subunit)
